GO term: citrate metabolic process
Species: Escherichia coli K-12
Database: Gene Ontology annotations
Description: The chemical reactions and pathways involving citrate, 2-hydroxy-1,2,3-propanetricarboxylate. Citrate is widely distributed in nature and is an important intermediate in the TCA cycle and the glyoxylate cycle.
Identifier: GO:0006101
Synonyms: citrate metabolism
Parent terms: is a tricarboxylic acid metabolic process
Aspect: biological process
Evidence codes: IBA biological aspect of ancestor; IDA direct assay

Genes annotated directly (3):
- citF (citrate lyase alpha subunit): involved in, IDA PMID:3555623; IBA
- citD (citrate lyase acyl carrier protein): involved in, IDA PMID:3555623
- citE (citrate lyase beta subunit): involved in, IDA PMID:3555623; IBA

Complexes and other annotated entities (1):
- Citrate lyase complex: involved in, IDA PMID:3555623
